Organism: Homo sapiens
Source: Harmonizome dataset DisGeNET Gene-Disease Associations
Set type: disease
Association: gene-disease associations curated from genetic association studies
Measurement: genetic association by data aggregation from genome-wide association and other genetic association studies

Genes (94):
ADAMTS3, ANK1, ASXL1, BCOR, BLNK, BRCA1, BRCA2, BRIP1, CCBE1, CD79A, CD79B, CEP120, CHD7, CHN1, COL25A1, CTH, DACT1, EDN1, EFTUD2, ERCC4, ERCC8, ERF, ESCO2, EYA1, FANCA,
FANCB, FANCC, FANCD2, FANCE, FANCF, FANCG, FANCI, FANCL, FANCM, FAT4, FGD1, FGFR2, FGFR3, FRAS1, FREM2, GATA4, GJA1, GNAI3, GRIP1, IGLL1, KIF1A, LRRC8A, MAD2L2, MAFB, MAPRE2,
NAA10, PALB2, PCGF2, PEX1, PEX10, PEX11B, PEX12, PEX13, PEX14, PEX16, PEX19, PEX2, PEX26, PEX3, PEX5, PEX6, PIGL, PIK3R1, PLCB4, POGZ, POMT1, PRRX1, PSEN1, PXDN, RAD51,
RAD51C, RAI1, RFWD3, RLIM, SALL1, SEMA3E, SIN3A, SIX1, SIX5, SLX4, TBCE, TCF3, TP63, TUBB, TWIST1, UBE2T, VSX1, XRCC2, ZNHIT3

Gene set: Abnormality Of The Outer Ear
An abnormality of the external ear. (Human Phenotype Ontology, HP_0000356)
Link: https://www.disgenet.org/browser/0/1/0/C1846460
